Gene list: TBL1XR1-AS1
Species: Homo sapiens
Database: Enrichr library lncHUB lncRNA Co-Expression
Set type: genes whose expression correlates most with the named gene across public RNA-seq samples
Resource: https://amp.pharm.mssm.edu/lnchub/

Genes (100):
RGPD8, B3GALNT2, NAA25, KLHL11, ALG10, VPS13B, TAS2R19, ZBTB11, SMG1, UBXN7, USF3, PUS7L, GNL3L, OCLM, ATR, ACAP2, NIPBL, RC3H2, TNRC6B, ASH1L, ALMS1, HELZ, ASXL2, ZC3HAV1L, POMK,
EP300, BDP1, SENP5, BIRC6, TMPPE, GDAP2, ZNF124, NSD1, ZNF484, TAS2R30, ANKRD17, TBL1XR1, RBM15, OPA1, PHC3, DDI2, XRN1, HIVEP1, LCOR, PAK2, AGO2, RC3H1, ANAPC1, PHIP, ERCC6L2,
ZNF81, UBN2, CSNK1G1, INO80D, SHPRH, ZNF460, ZNF644, ZNF451, ZNF805, ANKRD61, AFG2A, CNOT1, STX17, ZNF236, TET3, NSUN3, TYW5, PRRC2C, ZNF280C, STRN, RIF1, RBM12B, NPAT, PRDM10, CCNT1,
USP34, DICER1, MGA, TAS2R50, ZNF782, ZNF724, TAS2R31, KMT2C, ZNF800, PRR14L, SLC30A7, CREB1, MAP3K2, ZBED6, ATAD2B, QSER1, SCAF11, LATS1, ZNF148, LCLAT1, POU5F2, RLIM, ARID2, RBM27, CEP350
